# Bicuspid aortic valve

Organism: Homo sapiens
Source: DisGeNET, all sources
Class: Congenital Abnormality

Score 0.3 or more (5):
NOTCH1, SMAD6, GATA5, NKX2-5, ROBO4

Score 0.1 to 0.3 (67):
ENPP1 FBN1 MMP2 ACTB GATA4 TGFBR2 ACTA2 ELN GATA6 TGFBR1 FBN2 LOX MMP14 NR2F2 TGFB2 B3GAT3 CBL CTNNB1 DSG1 DSP FOXF1 FOXE3 FLNA FLNC GJA5
GJA8 GTF2I LIMK1 SMAD3 MAT2A MT-ATP6 MT-ATP8 MYH11 MYLK PRKG1 RAC1 RFC2 RPL26 SKIC2 SRY MAP3K7 TGFB3 CLIP2 MFAP5 NAA10 BAZ1B NHERF2 CHST3 GTF2IRD1 SKIC3
ABCC9 TAB2 TBL2 SLC25A24 MLXIPL BCOR PACS1 IFT122 MCTP2 ARHGAP31 NXN CRELD1 SNIP1 CCNQ B3GALT6 KANSL1 LINC01708

Score below 0.1, mostly text-mined (82):
- TGFB1 (transforming growth factor beta 1)
- TIMP1 (TIMP metallopeptidase inhibitor 1)
- MMP9 (matrix metallopeptidase 9)
- TIMP3 (TIMP metallopeptidase inhibitor 3)
- ENG (endoglin)
- LPA (lipoprotein(a))
- SPP1 (secreted phosphoprotein 1)
- TLR4 (toll like receptor 4)
- MIR424 (microRNA 424)
- MIR3688-1 (microRNA 3688-1)
- ACAN (aggrecan)
- AGT (angiotensinogen)
- AKT1 (AKT serine/threonine kinase 1)
- APOE (apolipoprotein E)
- ARSD (arylsulfatase D)
- CRAT (carnitine O-acetyltransferase)
- CRK (CRK proto-oncogene, adaptor protein)
- CRP (C-reactive protein)
- MAPK14 (mitogen-activated protein kinase 14)
- CCN2 (cellular communication network factor 2)
- EGFR (epidermal growth factor receptor)
- EGR2 (early growth response 2)
- FGF8 (fibroblast growth factor 8)
- FN1 (fibronectin 1)
- FOS (Fos proto-oncogene, AP-1 transcription factor subunit)
- FOSB (FosB proto-oncogene, AP-1 transcription factor subunit)
- GAPDH (glyceraldehyde-3-phosphate dehydrogenase)
- TNC (tenascin C)
- ITK (IL2 inducible T cell kinase)
- JUN (Jun proto-oncogene, AP-1 transcription factor subunit)
- JUNB (JunB proto-oncogene, AP-1 transcription factor subunit)
- JUND (JunD proto-oncogene, AP-1 transcription factor subunit)
- LRP5 (LDL receptor related protein 5)
- LTBP3 (latent transforming growth factor beta binding protein 3)
- NAA10 (N-alpha-acetyltransferase 10, NatA catalytic subunit)
- SMAD7 (SMAD family member 7)
- MEFV (MEFV innate immunity regulator, pyrin)
- MMP1 (matrix metallopeptidase 1)
- NF1 (neurofibromin 1)
- NOS3 (nitric oxide synthase 3)
- ODC1 (ornithine decarboxylase 1)
- PITX1 (paired like homeodomain 1)
- PLOD1 (procollagen-lysine,2-oxoglutarate 5-dioxygenase 1)
- MAPK1 (mitogen-activated protein kinase 1)
- MAPK3 (mitogen-activated protein kinase 3)
- SLC7A1 (solute carrier family 7 member 1)
- SLC22A3 (solute carrier family 22 member 3)
- SOD1 (superoxide dismutase 1)
- SOD2 (superoxide dismutase 2)
- SOD3 (superoxide dismutase 3)
- UBC (ubiquitin C)
- VEGFA (vascular endothelial growth factor A)
- AIMP2 (aminoacyl tRNA synthetase complex interacting multifunctional protein 2)
- AXIN1 (axin 1)
- LTBP4 (latent transforming growth factor beta binding protein 4)
- APLN (apelin)
- GRAP2 (GRB2 related adaptor protein 2)
- MATR3 (matrin 3)
- ZEB2 (zinc finger E-box binding homeobox 2)
- AHSA1 (activator of HSP90 ATPase activity 1)
- ADAMTS5 (ADAM metallopeptidase with thrombospondin type 1 motif 5)
- SIRT1 (sirtuin 1)
- ATP6V0A2 (ATPase H+ transporting V0 subunit a2)
- RNF19A (ring finger protein 19A, RBR E3 ubiquitin protein ligase)
- POLDIP2 (DNA polymerase delta interacting protein 2)
- GIT1 (GIT ArfGAP 1)
- SSH3 (slingshot protein phosphatase 3)
- QRSL1 (glutaminyl-tRNA amidotransferase subunit QRSL1)
- TRPV6 (transient receptor potential cation channel subfamily V member 6)
- TBX20 (T-box transcription factor 20)
- ACE2 (angiotensin converting enzyme 2)
- PDIA2 (protein disulfide isomerase family A member 2)
- TEX26 (testis expressed 26)
- HMCN2 (hemicentin 2)
- MIR106A (microRNA 106a)
- MIR145 (microRNA 145)
- MIR17 (microRNA 17)
- MIR195 (microRNA 195)
- MIR200C (microRNA 200c)
- MIR27A (microRNA 27a)
- MIR29A (microRNA 29a)
- MIR486-1 (microRNA 486-1)

UMLS: C0149630
